Periodontitis
Homo sapiens, DisGeNET, curated associations

UMLS: C0031099
Class: Disease or Syndrome

Associated genes (4):
- CRP (C-reactive protein): score 0.40; CTD; 1 papers
- MMP9 (matrix metallopeptidase 9): score 0.40; CTD; 2 papers
- FPR1 (formyl peptide receptor 1): score 0.31; GENOMICS_ENGLAND; 1 papers
- GGT1 (gamma-glutamyltransferase 1): score 0.30; CTD; 1 papers
